Set: MP_CATALEPSY
Species: Mus musculus
Database: MSigDB 2026.2.Mm, Mammalian Phenotype Ontology
Description: a condition characterized by inactivity, lack of response to stimuli, and a tendency to maintain an immobile posture; the limbs tend to remain in whatever position they are placed (waxy rigidity); occurs with some psychoses, nervous system drug toxicity, and other conditions
Exact source: MP:0002822

Members (7):
- Drd2 (dopamine receptor D2)
- Rxrg (retinoid X receptor gamma)
- Scn10a (sodium channel, voltage-gated, type X, alpha)
- Cnr1 (cannabinoid receptor 1)
- Snca (synuclein, alpha)
- Faah (fatty acid amide hydrolase)
- Abcb1a (ATP-binding cassette, sub-family B member 1A)
